Organism: Canis lupus familiaris
Source: Gene Ontology annotations
Aspect: molecular function
Evidence codes: IEA electronic annotation

Genes annotated directly (1):
- ACSM3 (acyl-CoA synthetase medium chain family member 3): enables, IEA

GO term: propionate CoA-transferase activity
Catalysis of the reaction: acetyl-CoA + propanoate = acetate + propanoyl-CoA.
Identifier: GO:0018729
Parent terms: is a CoA-transferase activity
